Organism: Mus musculus
Source: DIANA-TarBase v9

Targets supported by HITS-CLIP (3):
- Mcm2 (minichromosome maintenance complex component 2)
- Sbno1 (strawberry notch 1)
- Trp63 (transformation related protein 63)

microRNA: mmu-miR-344-5p
